Organism: Homo sapiens
Source: Enrichr library Virus-Host PPI P-HIPSTer 2020
Set type: human proteins that interact, or are predicted to interact, with a virus or viral protein
Resource: http://phipster.org/

Genes (16):
- RAB1C (RAB1C, member RAS oncogene family (pseudogene))
- RAB25 (RAB25, member RAS oncogene family)
- MYL9 (myosin light chain 9)
- RAB11B (RAB11B, member RAS oncogene family)
- RAB4A (RAB4A, member RAS oncogene family)
- RAB1A (RAB1A, member RAS oncogene family)
- RAB37 (RAB37, member RAS oncogene family)
- RAB26 (RAB26, member RAS oncogene family)
- MYL12A (myosin light chain 12A)
- RAB3C (RAB3C, member RAS oncogene family)
- RAB5C (RAB5C, member RAS oncogene family)
- MYL12B (myosin light chain 12B)
- RAB3A (RAB3A, member RAS oncogene family)
- RAB3B (RAB3B, member RAS oncogene family)
- RAB8B (RAB8B, member RAS oncogene family)
- RAB1B (RAB1B, member RAS oncogene family)

Gene list: Norovirus GIV RdRp
